Organism: Rattus norvegicus
Source: Gene Ontology annotations
Aspect: biological process
Evidence codes: IBA biological aspect of ancestor; IEA electronic annotation; ISO sequence orthology; ISS sequence or structural similarity

Genes annotated directly (3):
- Sema7a (semaphorin 7A (John Milton Hagen blood group)): involved in, IEA; ISO
- Plcg2 (phospholipase C, gamma 2): acts upstream of, ISO
- Cd74 (CD74 molecule): involved in, ISS; IBA; ISO

Genes annotated directly: involved in, ISO (5):
Wnt5a RT1-M3-1 Sirt1 Laptm5 Rtn4

Genes annotated directly: acts upstream of or within, ISO (6):
- Cd36l1 (CD36 molecule like 1)
- Spon2 (spondin 2)
- Tlr2 (toll-like receptor 2)
- Cd36 (CD36 molecule)
- LOC134486712 (platelet glycoprotein 4-like)
- Tlr4 (toll-like receptor 4)

GO term: positive regulation of macrophage cytokine production
Any process that increases the rate, frequency or extent of macrophage cytokine production. Macrophage cytokine production is the appearance of a chemokine due to biosynthesis or secretion following a cellular stimulus, resulting in an increase in its intracellular or extracellular levels.
Identifier: GO:0060907
Parent terms: is a regulation of macrophage cytokine production; is a positive regulation of myeloid leukocyte cytokine production involved in immune response
Regulates: positively regulates macrophage cytokine production
